# Abnormal hallux morphology

Organism: Homo sapiens
Source: Human Phenotype Ontology gene annotations

This term applies for all abnormalities of the big toe, also called hallux.

Genes with this phenotype in their diseases (2):
- PTRH2 (peptidyl-tRNA hydrolase 2): Infantile multisystem neurologic-endocrine-pancreatic disease (ORPHA:456312, occasional)
- ACVR1 (activin A receptor type 1): Fibrodysplasia ossificans progressiva (ORPHA:337, very frequent)

Further genes annotated to more specific terms (227):
ABCC9 ACAN ACTB ADNP AEBP1 AKT1 ALDH6A1 ALPK3 ASPH ATL3 ATP6V1B2 ATXN7L3 B3GALT6 B3GAT3 BAZ1B BCOR BHLHA9 BMP2 BMPR1B BPTF BUD23 C2CD3 CACHD1 CANT1 CCDC22
CDK10 CDKL5 CHST11 CHST3 CHSY1 CLIP2 COL1A1 COL1A2 COL2A1 CPLANE1 CPLX1 CREBBP CSNK2A1 CTBP1 CTCF CWC27 DACT1 DLX5 DNAJC30 DNM1L DONSON DPM1 DVL1 DYRK1A EBP
EFNB1 EHMT1 EIF4A3 EIF4H ELN EP300 ERF ERMARD FAM20C FGF9 FGFR1 FGFR2 FGFR3 FGFRL1 FHL1 FIBP FIG4 FKBP6 FLI1 FLNA GATA4 GATA6 GBA1 GCH1 GDF5
GeneID:105804841 GJA1 GJA5 GJA8 GLI3 GNAI1 GNE GNPNAT1 GPC4 GTF2I GTF2IRD1 GTF2IRD2 H4C9 HEATR3 HIVEP2 HNRNPR HOXA13 HOXD13 HSPB1 HSPB8 HYAL2 HYLS1 IFT122 IFT172 IHH
IL11RA IMPDH2 ITCH KAT6A KAT6B KCNH1 KCNJ8 KCNN3 KDM5A KIAA0753 KIF7 KMT2A KMT2B KMT2D LBR LETM1 LIMK1 LMBR1 LRP4 MAP3K20 MARK2 MED12 MED16 MEGF8 MEIS2
METTL27 MFN2 MGP MLXIPL MSL2 MYH3 NAA10 NBAS NCF1 NEK1 NELFA NFIX NIPBL NKX2-5 NKX2-6 NKX3-2 NOG NONO NPR2 NPR3 NR4A2 NSD2 NUP107 NXN PCDHGC4
PDE4D PIGG PIGO PITX1 POLR3GL PPP2R1A PRDM5 PRKAR1A PSMB8 PTH1R PTHLH PUF60 PYCR1 PYCR2 RAB23 RAB34 RBBP8 RFC2 RHOA RNU5B-1 ROBO1 ROR2 SALL1 SALL4 SATB2
SCAF4 SCARF2 SCNM1 SETBP1 SF3B4 SIAH1 SLC13A1 SLC16A2 SLC29A3 SLC6A1 SLC6A11 SMARCA2 SMC1A SMO SMS SOX5 SOX9 SPTAN1 SRY STX1A SUMF1 TAF6 TBL2 TBR1 TBX1
TCF12 TMEM270 TNNT3 TNXB TOP2B TP63 TPR TRAF7 TRPM3 TTI2 TWIST1 UBAP2L UBE2A USP7 USP9X VAC14 VPS37D WDPCP WHCR YY1 ZEB2 ZFX ZMIZ1 ZNF469 ZNF668
ZRSR2 ZSWIM6

Identifier: HP:0001844
Synonyms: Abnormalities of the hallux; Abnormality of the big toe; Abnormality of the hallux
Parent terms: is a Abnormal toe morphology
Child terms with annotated genes: Preaxial foot polydactyly (22); Long hallux (22); Paresis of extensor muscles of the big toe (6); Aplasia/Hypoplasia of the hallux (42); Deviation of the hallux (94); Broad hallux (87); Abnormal hallux phalanx morphology (45)
